Pathway: biotin metabolic pathway
Species: Homo sapiens
Database: Rat Genome Database Pathway Ontology annotations
Description: Those metabolic reactions involved in the synthesis, utilization and/or degradation of biotin, also known as vitamin B7 or H, a water-soluble vitamin. Biotin assists in various metabolic reactions and processes.
Identifier: PW:0000139
Parent terms: is a metabolic pathway of cofactors, vitamins, nutrients
Evidence codes: EXP inferred from experiment; IEA electronic annotation

Genes annotated directly (3):
- HLCS (holocarboxylase synthetase): EXP from SMPDB; IEA from KEGG
- SPCS1 (signal peptidase complex subunit 1): EXP from SMPDB
- BTD (biotinidase): EXP from SMPDB; IEA from KEGG
